Organism: Mus musculus
Source: MouseCyc, ConsensusPathDB

Genes (2):
- Papss1 (3'-phosphoadenosine 5'-phosphosulfate synthase 1)
- Papss2 (3'-phosphoadenosine 5'-phosphosulfate synthase 2)

Pathway: sulfur metabolism
